# type 4 melanocortin receptor binding

Organism: Xenopus tropicalis
Source: Gene Ontology annotations
Aspect: molecular function
Evidence codes: IBA biological aspect of ancestor

Binding to a type 4 melanocortin receptor.

Genes annotated directly (1):
- mrap2 (melanocortin 2 receptor accessory protein 2): enables, IBA

Identifier: GO:0031782
Parent terms: is a melanocortin receptor binding
